Organism: Nakaseomyces glabratus CBS 138
Source: Gene Ontology annotations
Aspect: biological process
Evidence codes: IEA electronic annotation

Genes annotated directly (2):
- CAGL0H08547g: acts upstream of or within, IEA
- CAGL0E04136g: acts upstream of or within, IEA

GO term: N-terminal peptidyl-methionine acetylation
The acetylation of the N-terminal methionine of proteins to form the derivative N-acetyl-L-methionine.
Identifier: GO:0017196
Parent terms: is a N-terminal protein amino acid acetylation; is a peptidyl-methionine modification
